Kinase: NEK2 (NIMA related kinase 2)
Species: Homo sapiens
Database: KEA3, GTEx.coexp library
Content: genes co-expressed with the kinase across GTEx samples

Co-expressed genes (300):
ACR, ACRBP, ACRV1, ACTRT3, ADAD1, ADAM18, ADAM2, ADAM29, ADAM30, ADAM32, AGBL5, AKAP3, ANKRD7, ASF1B, AUNIP, AURKC, AXDND1, BOD1L2, BOLL, BRAP, BRDT, BRIP1, BTG4, BUB1, BUB1B,
C11orf65, C16orf95, C18orf54, C1orf94, C2orf42, C5orf47, C9orf43, CABYR, CAGE1, CALR3, CATSPERE, CATSPERT, CCDC110, CCDC136, CCDC138, CCDC150, CCDC158, CCDC169, CCDC34, CCDC42, CCDC62, CCDC7, CCDC83, CCDC87, CCDC89,
CCER1, CCNB2, CCT2, CCT6B, CDC20, CDC25A, CDC25C, CDC45, CDCA2, CDCA5, CDCA8, CDKN3, CENPS, CENPU, CETN3, CFAP184, CFAP206, CFAP53, CHCT1, CKS2, CMTM2, CNTD1, CNTRL, COIL, COX8C,
CPSF3, CSE1L, CT62, CT75, CUL3, DBF4, DDI1, DDX20, DDX39A, DDX4, DEUP1, DIAPH3, DMC1, DMRTB1, DNAAF8, DNAH8, DNAJC5B, DOT1L, DRC10, DSCR8, DSN1, DTL, DYDC1, EFCAB5, EFCAB6,
EID3, ERICH6, EXD1, FAM170A, FAM186B, FAM225A, FANCA, FANCI, FBXO43, FKBP6, G2E3, GINS1, GK2, GLB1L, GMPS, GTSF1, HDGFL1, HORMAD1, HORMAD2, HSF2BP, HSF5, HYLS1, IHO1, IL13, IQUB,
ISG20L2, ITPRIPL1, KDM1A, KDM4D, KDM5B, KIF15, KIF18A, KIF24, KIF2B, KIF2C, KIF4B, KLHL10, KNL1, KPNA2, KRABD1, KRT18P55, LCA5L, LDHC, LEF1-AS1, LEKR1, LINC00301, LINC00837, LINC00879, LINC01206, LINC01304,
LINC02901, LRR1, LRRC36, LRRIQ3, LRWD1, LYAR, MAEL, MARCHF10, MARCHF11, MCHR2-AS1, MED26, MEIOC, MEX3C, MGAT4D, MIR663AHG, MIS18A, MORC2-AS1, MRGBP, MROH2B, MSL3B, MYADML, NCAPH, NT5C1B, NUF2, NUP155,
NUP188, NUP210L, ODF2, PABPC3, PAPOLB, PBK, PDHA2, PFN4, PGK2, PHF7, PIH1D2, PIWIL1, PKMYT1, PLK1, PLK4, POC1A, POM121L2, PPM1G, PPP1R2B, PPP3R2, PRKACG, PRPS1L1, PRSS54, PSMA8, PSMG1,
PTTG1, RACGAP1, RAD17, RAD51, RAD54L, RAE1, RBM46, RBMXL2, REC114, REXO5, RIBC2, RNF113B, RNF138, RNF17, RNF32, ROPN1, ROPN1B, ROPN1L, RPGRIP1, RPL10L, RPL39L, RSPH6A, RUVBL2, SAMD15, SENP1,
SEPTIN12, SGO2, SHCBP1L, SLC25A31, SLC9B1, SLCO6A1, SMG7-AS1, SOX30, SPA17, SPACA1, SPAG5, SPATA16, SPATA17, SPATA22, SPATA3-AS1, SPATA31G1, SPATA33, SPATA4, SPDYA, SPESP1, SPINK2, SPMIP4, SRRM2-AS1, SSMEM1, SUV39H2,
SYCE2, SYCE3, TBL2, TBPL1, TCAM1P, TCP10L, TCP11, TDP1, TERB1, TERB2, TESMIN, TEX30, TKTL2, TMEM225B, TMPO-AS1, TMPRSS12, TOP2A, TPD52L3, TPTE2, TRIP13, TROAP, TSACC, TSBP1, TSGA10, TSSK4,
TTC29, TTK, TTLL13, TTLL5, TUBA3C, TUBB4B, TUBG1, TULP2, UBE2L5, UBE2N, UBE2S, USP29, VCF1, WDR53, WDR62, WDR87, YBX1, YBX2, ZBTB32, ZC3H11D, ZFAND4, ZNF473, ZPBP, ZPBP2, ZWILCH
